RS67506
Homo sapiens, DGIdb

Targets (4):
- RGS4 (regulator of G protein signaling 4): DTC
- CYP2C19 (cytochrome P450 family 2 subfamily C member 19): DTC
- CYP2C9 (cytochrome P450 family 2 subfamily C member 9): DTC
- CYP2D6 (cytochrome P450 family 2 subfamily D member 6 (gene/pseudogene)): DTC
